ZNF140 (zinc finger protein 140)
Homo sapiens, ChEA3 tissue library, other lower GI

Content: genes co-expressed with the factor in samples of this tissue

Co-expressed genes (300):
WDR89, PFN1P2, ZNF28, PEX1, ZNF256, ZNF322, CREB1, FAM149B1, ZNF736, CCSAP, ZNF564, ANKRD18EP, TMF1, KLRA1P, ZNF137P, LL22NC03-80A10.6, PGGT1B, CTD-2331H12.8, ANKRD6, C21orf91, ALG10B, API5, HNRNPU, WRN, EIF2AK3,
DPY19L4, RPRD1A, IFT70A, ATOSA, UHRF2, MFAP3, MOSMO, ROCK1, RBM12B, PAXBP1, CSNK1A1, RAB11FIP2, TLCD4-RWDD3, ZNF23, HYCC2, ZNF17, EPB41L5, STX6, ZNF845, RNF14, XX-CR54.1, ADCY10P1, DENND6A, MOB1A, ZNF41,
ZNF761, ZNF441, RP5-1021I20.4, TMEM167A, ANKRD20A19P, ARHGAP42, ZNF816, ZNF614, USP31, DONSON, RMDN2, SHLD2, ZBTB1, B4GALT6, BMS1P22, ZNF721, RAB40A, AASDHPPT, RASGRP1, SMURF2, OBI1, MIER3, ZNF75D, KANSL1L, TAF1A,
PLGLB1, ZNF780B, CBR4, ANKEF1, LDHAL6FP, DNAJB14, RNF2, PUS7L, ZBED5, MTAP, RP11-1023L17.1, OSGEPL1, ALG1L2, UBE2Q2, TM4SF18, TTBK2, PDE6C, ADO, SNX18P3, ZDHHC20, PTEN, RMP64, RBAK, SNX16, RRN3P1,
ATF2, GRPEL2, TAOK1, ERCC8, CECR7, ZFP90, GABPA, TMEM260, HDX, IFT70B, ZNF211, SPTLC1, FBXW11, CH17-64J14.4, RPS6KB1, RP11-271K11.5, ATP5F1AP10, RAB18, ZNF699, ZNF518A, ZNF493, TRMT5, NAB1, MIS12, LHX4,
C2orf69, STXBP4, ZNF107, ZNF883, TAB3, MARK1, ZBTB44, ZSCAN20, ZNF525, GPATCH2L, MTERF1, SMG1P2, ZNF404, OR2C3, ZNF12, DYNC1LI2, NPM1P37, UBE3A, ZKSCAN7, BCLAF3, CHSY3, ADSS2, ZNF254, ANGEL2, ERI1,
KLRC4-KLRK1, RORA, POT1, ZNF700, CCNC, ALG10, ORC3, SPIN4, ZNF420, ZNF702P, MCM9, NPAP1, ARHGAP11B, ITFG1, THUMPD3, RCAN3, MAP3K1, NFAT5, RP11-266K4.1, SYT15, GGNBP1, TAS2R20, ZNF468, HDHD2, ZNF782,
ARK2N, CEPT1, G2E3, VDAC1P8, BEND3, SEC22B, FAM220A, ZNF443, ZFP28, ZNF823, KLHL42, SYT16, MFAP3L, MAP4K5, ZNF812P, CAPS2, AC011043.1, RP11-814E24.3, HERC5, TRIM23, RC3H2, CTDSPL2, MMADHC, BMS1P10, TAF1,
ZNF33A, RIC1, RXYLT1, ZNF417, HAUS6, ZNF141, ZNF180, RP11-64D22.1, PRKRA, ZNF718, YTHDC2, TIAL1, RASA1, L3HYPDH, MAP4K3, ZNF354C, YAP1, CHUK, SLC30A5, ZBTB11, ZNF181, RBM26, NANP, GOLM2, TIGD7,
RP11-815J4.6, INO80D, DPY19L2P1, TEX21P, ZNF112, NUFIP2, ZNF549, TAF5L, SEPTIN2, RRN3, TARDBP, PPP6R3, CHML, ATP10D, AEBP2, RGPD2, PDE7A, ZNF510, RP11-504P24.3, CASD1, UBA6, P2RY1, GUSBP1, RP5-1173I20.1, ZNF571,
C3orf38, FBXO11, SLC25A24, MORC3, TMEM168, SLC35A5, TENT2, DYNAP, POLR2B, CDH12P2, SUCLA2, ZNF655, RCOR3, WDR5B, RGPD6, AACSP1, PTAR1, RP11-568K15.1, SNX14, MBTD1, GNPDA2, LEMD3, SAMD3, ZFP3, AGK,
HLTF, ERLEC1P1, CTD-2083E4.5, PIAS2, DMTF1, CUL5, ZNF569, NPIPB9, GNPNAT1, RP11-526A4.1, ATXN7, HTRA4, HCFC2, ZNF235, SMARCAD1, ZNF816-ZNF321P, ZNF146, EFCAB13, POLI, ZNF286A, MYSM1, EFCAB7, ZNF627, IGFL4, ZNF84
